Organism: Macaca mulatta
Source: Gene Ontology annotations
Aspect: cellular component
Evidence codes: IEA electronic annotation

Genes annotated directly: part of, IEA (7):
H9H5Q1, SRP68, SRP19, SRP14, SRP9, SRP54, SRP72

GO term: signal recognition particle
A complex of protein and RNA which facilitates translocation of proteins across membranes.
Identifier: GO:0048500
Parent terms: is a ribonucleoprotein complex; part of cytoplasm
Child terms with annotated genes: signal recognition particle, endoplasmic reticulum targeting (6)
